Transcription factor: TCF7L1 (transcription factor 7 like 1) (part 1 of 4)
Species: Homo sapiens
Database: TFLink, small- and large-scale evidence

Targets (13432):
EPS8L2, TRAK2, C12orf42, PSEN2, ITGAL, AP3B2, PIAS4, GALNT9, GSN, TMEM60, PROB1, GSDMB, RPL22, USP51, COL4A4, MEA1, C1RL, AQP4, NEDD4L, ZNF143, CEBPZ, PAN2, CCSAP, ULK2, GOLGA1,
HOXD3, TMEM198, EPS8L3, SLC25A36, CBR4, PIGB, TSPAN4, CLNS1A, SNAI2, NSG2, R3HDM2, ERP29, CYTH3, TLCD3B, SLC6A17, HTATSF1, ZNF652, CLIP2, SCN4B, FMO5, FZD3, TMEM178A, NSA2, COPG2, VPS16,
NAGPA, VEZF1, ZFYVE9, ERN1, DPYSL5, ONECUT1, GHRHR, SDHB, GNS, RFX2, H1-3, CDK18, COL26A1, CHRNE, SC5D, VTN, EXOC6, DNAH7, FKBP5, TMED10, SMNDC1, LAMTOR1, YY1AP1, TSLIG3B, RTP3,
CLNK, TRAV14DV4, COL12A1, GTPBP8, COL25A1, KLC1, MGMT, TSR2, CCDC152, NDUFS4, SRSF5, RNASEK, HNRNPA0, OSBP2, XPNPEP3, POLE2, RMC1, MPPE1, HEBP2, MAPK10, DOLK, SLC44A3, PLPP2, ANAPC15, TCEAL3,
INTS13, CNPY2, CBARP, SUGCT, ZYX, RIMS1, CDC37L1, STN1, SLC4A11, SLC19A2, PPP1R16B, CD79A, PCDHGA5, FRMD3, TMED9, BMAL1, BCKDK, CPT1A, WDR43, MTA1, GFPT1, ADIPOR2, TSPAN7, RECQL4, ADAMTS16,
TMCO5A, ZNF584, ST6GALNAC6, RNFT1, FGFBP3, SPIN3, THUMPD2, PITX3, CCNI, PACS1, GNA13, BAZ2A, ASF1B, ZNF517, MAP3K7, SPART, ERV3-1, PIGT, NACC1, RBM3, STK24, IFI27, HESX1, GABRB3, TAL1,
BAZ1A, ACTR10, ZNF212, S100A7A, TDRD7, C8orf76, GPRC5C, UBN1, GMFG, ATP6V0D1, MAF, CFAP74, PTAR1, IL1R1, SEPTIN7, VPS4A, SWAP70, CCL1, SIRPA, MAT2A, LEPR, ADAMTS14, CD83, ARPC5L, SFMBT1,
ZNF569, ATG4A, MARCHF10, FAAP20, ENC1, IFT172, SARAF, TTL, ST7L, SOX18, ZNF304, TBX3, C19orf44, ERCC8, CFAP99, TMEM184B, BMPR2, FCRLA, ZBED3, NFYB, DSG2, GRAMD4, PLPP3, GLCE, EIF4E2,
PAICS, EGR1, CASKIN1, KLHDC1, LSMEM1, CEP131, CPED1, MAD2L1BP, ANGPTL6, BMAL2, MAK, ARNT, MINDY4, HCN1, SLC22A31, SLC43A1, HAUS6, ALKBH2, ZNFX1, PRTFDC1, WNT16, HTRA2, FRAT1, UNC5B, MANEA,
CPEB3, HSPA5, ACSL1, POLDIP3, KANSL2, UBL5, TRAPPC5, CHMP5, SPAG4, KCTD19, CEBPB, SPAG1, TTYH3, PTCHD1, CEP57, SPG21, UNC79, C1D, PPP2R2A, ACD, LIMK1, FCSK, PLK4, RPL28, GDPD1,
TMF1, MCF2L2, ACADSB, MAVS, ODAD2, PRRG4, HSDL1, CNTFR, MRPL52, KAZALD1, YAE1, PTPMT1, PLCXD2, CYB5R5, TPRKB, WDR82, NVL, CYB5R1, CPNE2, SESTD1, SIRT7, TUT4, RIC1, MAP2K4, PDXK,
PRDM2, HELLS, SMPDL3B, FAAH2, GAS6, POP5, LGR4, TDP2, IGF2, PRKCG, EBAG9, CAV1, CLK3, SCML2, AK4, ARHGAP17, TRAPPC2B, TAGLN2, AQR, CR1, MON1A, KIDINS220, DUSP3, DNM2, SLC35D4,
CCT2, STC2, SLC1A5, GNAS, GPRC5A, ZNF230, NIPA2, TYW1, GRK2, TRIM58, TTC22, ATF3, SLC46A3, PRKCB, CAMSAP3, SLC9A2, TMSB15B, EFNA4, CFAP276, CYB561D1, MFAP3L, XYLB, PIK3CD, NR1D2, SIGLEC12,
EML2, SEPTIN5, CENPV, GIMAP5, SLC17A9, JMJD6, FLNC, JRK, WDFY2, TRMT61A, GOLT1B, SDC3, TRPM7, IQCH, GDPGP1, IHH, GPNMB, FGF16, VSIR, CSNK1G3, LHFPL2, ADGRV1, DNM1L, ZCCHC4, HOXB4,
NUTM1, APC, VHL, ZNF586, TBXT, OTUD3, TPRA1, NIPAL1, VKORC1L1, UBR4, TMEM158, RPS21, RBM7, SLC66A3, RIPK4, DHRS7, TBC1D7, CGB1, ATG2A, EMILIN2, METTL6, TARS3, ECEL1, GTF2A1, NEK6,
ARL6IP6, LRRC57, SLU7, SCAMP3, IGHMBP2, TM2D2, FAM114A2, CACTIN, SLC1A4, SUV39H2, PRPF6, SLC6A4, CCR8, LZTS3, RAF1, CLCN7, BAIAP3, LRRC26, PHPT1, SEC14L2, TRAJ30, PPP1R26, DHX40, GIMAP1, C11orf65,
ATP1B3, SERPINH1, COPS4, LPO, SYT11, AARS1, ADGRB1, DUSP1, RBM27, CCDC38, LHFPL6, SNX2, H1-10, TMEM266, GTPBP10, MKNK2, PITPNB, ELK4, RFX6, DUSP2, AKAP5, CA4, CFLAR, ANXA11, NSL1,
EIF1B, LRFN3, CELSR3, DOCK4, NDUFV3, GRK4, CHFR, RERE, ADRA2C, RAC1, ABHD17B, HOXA13, RRAGD, CCDC43, MTNAP1, SMARCAD1, CDC20B, MRPL36, PDK2, TMEM223, ETHE1, MRPS11, TCEAL1, MINPP1, POU3F1,
PAH, HGH1, CHMP3, PPWD1, MRTFA, C5orf34, LCMT2, CHST12, PTRH1, RPS8, SOHLH2, NBN, CLPTM1L, SEC24B, GMPPA, UTP20, NNT, ANKFY1, PGRMC2, RNF8, BPNT2, PCDHGA10, TM9SF2, ANO5, FAM171A1,
FAM220A, GSE1, ZNF100, MPZ, GLIS2, THAP8, NDEL1, ALDH6A1, WBP1L, C1orf122, CYP46A1, TMEM74B, ANXA5, DELE1, ARHGEF40, SENP1, INCENP, VAV2, RPL37A, REV3L, ZNF670-ZNF695, RIT1, LIMA1, MALT1, AHI1,
CIMIP5, TMEM176B, IRAK1, SLC35B4, PMEPA1, ZSCAN29, MARCHF9, NYAP1, CAPNS1, RELCH, GZF1, NAA40, PODXL, NKAP, CD80, TRIM47, HOXD8, NELFA, AGA, SRD5A1, COG4, FOXL1, CENPF, BRD9, SLC4A1AP,
PEX11B, FAM216A, JPT2, ACBD4, GPR26, S100A3, IRF5, LRRC58, DUSP13B, PITX2, ZNF770, DMAP1, FOXJ1, PBX4, TRAPPC6A, DAD1, DOCK8, RAB9A, ACSS1, TNFRSF1A, ARSD, FAM43A, ACSL4, RPS3A, ATP10D,
PLCB1, KRT7, METTL23, CEP76, KGD4, SPRED3, SHISA7, ADAM29, SDHAF4, GDA, CATSPERQ, EPRS1, DNAI7, BLNK, GPAM, HMGCS1, KPTN, SEPTIN1, NRCAM, RND2, TBC1D30, BDKRB2, RHBG, DPAGT1, NPLOC4,
CASD1, CTRB1, OSTF1, ZNF585B, FAAP100, HS1BP3, TMEM79, FIGNL1, NACC2, SCCPDH, PPP1R3D, MTBP, ALG10B, STK17B, ARHGEF4, PDIA6, PALM3, L3MBTL4, TRAJ45, B3GNT8, PIP4K2A, NAV2, KCNIP2, SOX13, ZNF358,
AHCYL1, CAMK2D, LTC4S, RC3H1, PPIF, PGBD3, RNF207, ZNF436, LMO2, PTPRU, ACADS, MIER3, IP6K1, CAMK1D, RAB5A, IPCEF1, TET1, ZNF75D, PANX2, PLAC8, SAMD5, ZDHHC9, WDR5B, CETN3, RINL,
MOCS1, MMRN2, AJM1, DSTYK, LCLAT1, COLGALT2, S100A13, IQUB, ELL, CNOT3, TMEM210, ERCC4, CD200R1, CNN2, NFIX, TTC17, SMARCAL1, UGP2, TMEM263, RALGAPA1, TPTE, RAB17, NR4A3, PGAP2, MYCL,
G3BP2, TBXA2R, ELAVL3, SKI, CACNA2D2, PITPNC1, FUS, WDFY4, BTC, ASXL2, TLCD4, CD55, CFTR, CYP11A1, RABIF, CTSA, CUX1, DLX4, SLC4A4, WWC3, ZNF488, SMPD1, CHD7, CFAP57, WDR4,
ADD3, CTR9, MED6, SYNJ2, PROC, TBK1, TIMM17B, MRPS2, SFN, HSPA6, PRKACB, TBC1D12, PRDM1, SPP1, USP44, SERPINB8, SEPTIN3, SLC4A7, RAB15, USP4, UCK2, TBR1, RTTN, NUB1, AQP3,
CPM, STX12, PMPCA, SPACA3, ICAM5, PYGL, FAM222A, NFATC3, PRMT1, STRAP, POLM, UQCC2, SLC35F4, RAB38, HSD17B10, TLL2, MAP3K12, HBP1, HAUS8, TRIM6-TRIM34, ABHD14A, C3orf80, ARHGAP9, SERPINB9, RPL17-C18orf32,
GCDH, DPH1, SRP68, ATP2C1, KLF13, FAM221A, DNAJB9, SLC16A11, EML3, PDF, ZNF687, GGCX, TAF5L, SMG9, DNAJB6, ZNF142, AGO4, NOP14, ZNF576, NR4A1, P2RY11, EMC9, LAT, TIMELESS, CCDC93,
FOXK1, DRC10, EIF4ENIF1, SIGLEC8, BAD, ACVR1B, NEUROD1, RAD51D, CSTB, ZNF581, VPS37B, MSLNL, SEC22C, TBCB, SSR3, PIK3R6, NTRK2, BTN2A2, ZNF160, BLOC1S5-TXNDC5, ALLC, CREB3L2, GABPB2, ZNF197, ZNF324,
GPLD1, FBRS, ZNF565, VWDE, SSTR2, SERTAD1, BRD7, HDAC5, ARMH4, USP35, LITAF, HNRNPA1, CCN5, PCNX1, B2M, ANXA6, GPR34, NFASC, CLECL1, UCHL5, SCAPER, SIPA1, CEP44, OAT, SURF1,
GSKIP, RIMBP2, COG1, DRAM1, RPL10A, TMEM45A, TRGV1, PJVK, CXCR6, FBL, AKAP11, IMPDH1, CPSF7, ARSI, YBX3, EBF2, SNX8, MYL5, TUBA4A, ADGRA1, SPATA2L, ZBTB47, XPO1, PPARD, STARD10,
STPG4, OGDHL, INTS6, SOCS1, ZNF302, UBALD2, FAM117A, SH2B3, BRPF3, C2orf81, NOXO1, BTG3, SPATC1L, MYO15B, FOXL2NB, FBXW8, MPPED1, SLC9B1, CAT, RASGRF1, LRP3, ARHGEF37, SPRYD4, SNAI1, TOX,
KYAT1, VPS29, C2CD2L, TES, PEMT, MRAS, PITPNM1, ZNF16, RPL17, CYP20A1, TMX1, SRRT, ARPC1B, PKIA, MPI, PCMTD1, TIMM8B, CPN2, PCIF1, HSPA14, TSNAX-DISC1, FAM229A, LGALS8, GMPS, SNRK,
PEDS1-UBE2V1, CCZ1, TMEM25, SLC12A2, PES1, ASAP1, ARL4C, GPATCH2, NXPH1, SLC35A4, ZNF483, H1-4, GNL3L, PCDHB9, PSMA2, ASB7, NUTF2, FPR2, UBE2D4, GFI1, RUBCN, PSMG2, CANT1, CTSZ, KLHL35,
ZFAND4, CEP164, KIAA1328, CLCN5, GTF2H4, NDST1, ARHGEF19, NCBP2AS2, METTL4, MASP2, SLFN12L, PACSIN3, FOSL1, CTSG, USH1G, TNFRSF10A, CABP7, DTWD2, CTCF, PLCD1, POLN, CCDC175, AP1M2, DYNC2I1, SACK1F,
POLG2, DLEU1, SLC16A6, ZDHHC2, H1-1, ZNF773, ZNF292, RPS28, ANKZF1, MATK, GAK, SLC26A5, FAM187A, EVX1, TRAPPC6B, P2RX3, TPGS1, CWF19L1, EIF2AK4, UHMK1, ABHD13, SAMD4B, PLBD2, CCDC15, ZNF438,
IRS1, ZFYVE27, RAI1, JPH4, CDK5, DMWD, C21orf91, APBB3, POC5, TFAM, SYT7, GFM1, PATZ1, TPCN2, ANKRD13B, NECAB1, ZNF343, FKBPL, SMC3, NHEJ1, SLC25A1, ZNF568, ATG5, CDC34, ACY3,
PAN3, KYAT3, CNPY4, HELT, APEX2, RGL1, ZNF174, RPS27A, KBTBD4, SON, DESI2, CTXN2, WDR25, TSPAN10, SMIM7, IVNS1ABP, FAM227B, LPAR5, GAS2L3, FAM168A, HEMK1, ZNF423, UTP15, RAB23, UMPS,
APBB2, CRACD, DHX9, ATP6AP1L, DYNC2H1, ARL16, TPT1, ERLN, RHBDL3, TMEM70, SYT14, GIT2, AIG1, CENPM, E4F1, PLPP4, ZNF25, PDE8A, BMP4, UNG, CRKL, DUS4L, AGBL3, CDC42BPB, ARK2C,
ASCL5, PLOD1, EGFR, MSANTD4, JMJD8, PDK4, ADSL, ZNF283, CALML4, MAPK3, C9orf40, DYNLT3, TBC1D19, DOP1B, CEP43, ETV6, ZNF888, ZPBP, SLC12A8, PGD, NMRAL1, NBL1, FAT4, POLR2H, HSF1,
FOXL3, MTRNR2L1, GAS1, H2AJ, CRAT, NMT1, TIMCC, RNF169, APOL2, NKRF, MLF2, ARMC7, ZNF280D, B9D1, FSD1, GARRE1, FCHSD2, LMO3, DNER, ADRB1, BTRC, ABTB2, PHKB, DNAJC27, NRP1,
EIF4G2, KIF19, ROMO1, FPGT, TNFAIP2, SLIT1, RBM15B, CLCN2, TUBB4A, HMHB1, SIK3, SPN, SQOR, UBE2S, LRR1, TACC3, ZNF514, TNK1, BRD10, RPL23A, GABARAP, SH3D19, ZBED4, PRSS50, SPAG16,
RIOK2, TMEM229A, CTRB2, TBC1D9B, TTYH2, PSKH1, EOLA2, TAC4, ZNF107, SASS6, GBA2, CYB5D1, SCEL, MZT1, PAWR, CREG1, JDP2, CLTB, NLRX1, NOD2, RPS20, SYCP2, CCN2, SLC7A2, RASAL2,
NPTN, CDK20, EMC7, TMTC2, GLT8D1, TIMM29, OCIAD2, KCTD4, TP53I13, SLC35C1, PRC1, DAB1, H3C1, UBA7, ARPP19, PAG1, STKLD1, GOSR2, IL17RB, MTFR1, AK9, POLR2G, TPBGL, ESPNL, POLR2K,
OXSM, ELP1, MED28, HOMER2, TLK2, PLEC, RPP25L, MATN3, MEX3A, STARD8, GOLM2, CCDC71L, SAFB, ST8SIA4, FAM182B, FOCAD, KPNA6, FZD2, GPALPP1, CPE, USP25, MRPS7, PAK1IP1, PAPLN, C11orf96,
PIBF1, CALR3, GGT7, SGSM1, MED9, ACBD5, STAG1, PMAIP1, SPIN2B, SLC7A6OS, BEND7, ZNF445, PLEKHA1, C16orf95, WDR70, CAAP1, VPS18, HS6ST1, RAB26, CYTH1, METTL2B, PTBP2, MFSD12, GTF2A2, OTULINL,
OR2AG2, CHMP1B, TRIP11, REPS1, PSMD13, PLIN3, MROH5, GPR150, CDC26, RIC8B, ANKRD20A4P, TRIO, DAPK2, CTNND1, PRTN3, MCM4, AZI2, ZIC5, A4GALT, USF3, RASGRF2, PDE10A, VKORC1, OTUD4, CLDND2,
PLXND1, GCLC, MED19, AVEN, CLK2, RIPPLY3, GDI2, FBXO43, SNRNP48, STEAP1, HYLS1, EXOSC9, ZMYM3, HEXIM2, CLUL1, CHMP6, SLC5A3, MUC5B, LMO1, TBC1D24, CPA4, MYH9, JAG2, WHAMM, KCTD16,
RSPO4, FAR1, PLCB2, INSRR, CCDC148, P3H1, POMGNT1, SPCS3, MARCHF11, MRM1, DCP2, DNAI3, FYCO1, SLC4A8, NTPCR, ZNF221, CPLX1, DNAJA2, N4BP1, PRKAA1, CARMIL1, TLK1, FARP2, LINC02693, BMPR1A,
CLN8, GPR151, DCTN1, PDS5B, PABPC1, ZNF561, NEURL3, HMOX2, MTSS2, ZNF407, ZNF608, SAMD13, TRBJ2-7, TIMM23B, ACAP2, PRRC2C, PRKX, UBE2Z, IGLV1-51, TRIM68, PXDC1, ZNF551, SERPINE2, GEM, SLC66A2,
UPRT, ZNF521, CHID1, KDM4B, IGFBP5, PEX2, AIMP1, ARF4, ZNF736, RNF34, F7, TCEA3, POFUT1, CSAD, ZCWPW1, DECR1, ZNG1E, SOX15, PIGV, AFF1, PIAS2, TMEM243, NR3C2, PIGA, TRIM27,
SSH2, LUC7L2, FH, NDOR1, ZNF589, DMTF1, MOSPD3, HSPA8, ELF2, H2BC14, CAVIN2, SOWAHA, RUSC1, GALNT2, TMEM156, SGPP1, MIDN, DUT, WFIKKN2, TMEM254, FGD4, MAPK6, LMF2, ATP6V1G2, IGF1,
WIPI1, FAR2, TMEM43, RHOBTB2, EIF2S1, DENND11, LMO4, SAR1A, PRSS36, MTCL1, RNF123, DDIAS, ROR1, HOXA4, ACVRL1, ACOT13, HSP90B1, H2BC4, FUNDC2, GPSM2, TTLL9, FGFR4, CCDC102B, MID1, MXD4,
FEN1, BCCIP, ERAL1, EPHA2, CCNQ, RAD54L2, TBX10, ZNF37A, SAMD3, NUDC, ABCB6, IGBP1, JAG1, MAP7D1, FAM174C, OAS2, MGST3, SLC27A4, NFYC, STAT2, C3orf18, RFC1, PREX1, FLYWCH1, ZBTB25,
ILDR1, AKAP3, SDHC, FGF3, HOOK2, CCNO, AURKA, GADD45G, C1orf52, MRPL57, CMPK2, CFAP54, MAPK13, C15orf61, ZNF395, ABCB7, SLC30A6, PLEKHH1, PDE6G, SPINK2, FKBP2, TSSC4, SNRNP70, IGHV7-81, SDF2L1,
DHX34, CDC25A, GPHRA, GPR180, ACOT8, SUGP2, ZNF564, PIWIL4, PCMTD2, RFLNA, TMEM204, LSM8, ZNF788P, DCDC2B, TSC22D1, TDRKH, STAT5A, TMEM167A, IFT57, IFNA2, STING1, CELF6, KCNN4, SNCG, ENOPH1,
PWP1, SESN1, TBL3, DZIP1L, ACHE, USP33, TNFSF8, CIMAP1D, SENP2, GTSE1, EMC6, GSAP, SEPTIN9, MYO1E, TKFC, VCL, TRAPPC3, ACAD10, VPREB1, ATP8A1, ZMAT3, MIR9-1HG, GAPDH, RAB34, ZNF707,
RIPK2, STK38, ZNF618, MGAT1, UBE2C, EFNA2, TECR, IQGAP2, PGBD2, LGMN, ALDH5A1, DUOXA2, CDK8, GAR1, RCC1, RASGRP4, SETX, VGLL2, VPS51, COMMD9, KIAA0825, PLD3, ZNF787, PIK3R3, CACNA1E,
CNR2, TPR, ZNF92, USP21, CYP26A1, LEFTY2, HOXA6, TJP2, NKX6-3, BIN3, PLXNB1, RMDN1, MCRS1, SP100, MMP9, IFT20, ZNF250, PGM2, PEX10, NUMA1, ANKAR, TENT5A, PLVAP, UBE2D1, KRT18,
RNF168, FGF12, CCDC190, PLSCR3, HNRNPH1, ARHGAP12, H2AC14, PHGDH, ZNF671, ATXN2, DIS3, NME6, PER3, MPDU1, GLI1, DPP8, ZNF638, TBX6, CEP95, TUB, SLC35D3, SYNPO, FNBP1L, MMP25, RNF208,
IMPACT, RBM23, IRF2BPL, WIPI2, CCDC47, LSM2, ADM2, TMEM127, LYRM7, RFT1, TTLL11, ATPAF1, ACBD6, FOXN2, EIF4H, PCBP4, HPCAL4, TXNDC12, TRMT10B, ADPRS, NOL6, AXDND1, CTSB, KCNE2, TNIP2,
RANBP6, CENPC, SPATA2, ZNF106, BRAT1, PSPH, RIPOR1, TMEM179B, ADAMTSL3, MPST, PPIB, RPUSD4, PRR14, ADCY6, CIPC, ANXA3, CROT, TMEM151A, FIRRM, ZNF641, IZUMO4, FERMT1, ZNF621, COMMD10, MDFIC,
DPYSL4, PARD6G, OSBPL3, GNPTAB, GALNT7, NLGN2, NCBP1, TAS2R14, CAND1, TMEM238, MMP11, MC1R, GNRH2, LHX3, SLC26A9, NEK5, MSANTD2, TMIGD2, TMEM240, USP28, BNIP3, ENTR1, CFAP58, BLVRA, RNF43,
SEZ6, IL18BP, DNAJC19, TRBJ2-6, JAK1, LRMDA, RHBDD1, SLC9D1, ADAMTS19, TRAPPC2L, MAP3K5, TRAJ27, APBB1IP, CITED4, LACC1, GPER1, AGO1, MARK2, NLRC3, CENPO, KLRC2, ADORA3, NCALD, LOXL3, UIMC1,
ATRN, ERCC6, PNMA5, LRRN1, NXPH2, MDM2, UTP14A, ACY1, NOL9, NTN4, PFN4, RSAD2, TMEM160, CMPK1, CHD2, GPR27, GBA1, IFNGR2, ZNF396, TMEM245, FHOD3, RALYL, EIF3L, GRIN3B, ATXN7,
POGLUT2, RSRC1, POMT1, BCL11A, OXTR, TIPARP, TM7SF3, TRNT1, CHCT1, YOD1, PTCD1, ZNF496, LOXL4, CPLX2, RNF146, COQ8B, ZDHHC8, SZRD1, PCDH19, ZC3HAV1L, TRPV1, DBT, MORN4, CCDC106, RTN4IP1,
PTCD3, ANO10, SACS, SPCS1, PLEKHA4, SRMS, CPTP, WDR76, DYNLT1, CAPG, ETV1, CLPS, PHLPP2, DOK7, FBXL2, ATG13, MPRIP, IGDCC4, DCAF4, MORN2, TMEM65, LGALS12, STXBP4, ESPL1, ENTREP2,
PTHLH, BRSK1, NUMBL, SPATA16, WDR37, HMGCR, AGRN, HTD2, RAB32, SLC38A5, MYOM3, NPFFR1, SLC46A1, PRKCI, TESMIN, SNIP1, C20orf141, HYAL3, WDFY3, CCSER1, RB1CC1, INPP5K, GLIS1, GOLIM4, SECTM1,
PRB2, EPHX1, GIMAP8, RDH5, KCNMB4, BPNT1, ERLEC1, ZNF550, MIXL1, SNX33, LRRC56, NPL, CDKL3, WDR13, H2BC26, CMTM3, SIRAL2, SLC7A6, PTPN11, ZDHHC14, CCDC126, PCBP1, PDIA4, SNAPC4, EP400,
SETD3, TMEM14A, KIAA0513, TRIM3, MCFD2, ADNP, RASL12, NDUFB3, ITSN1, NDRG1, POMT2, CYFIP1, MVP, HLF, TTC28, MTIF3, CSNK1G2, GFUS, ZSCAN32, NCOA4, C22orf39, IGLV1-47, GPR155, KSR1, DPY19L4,
YEATS2, ISY1, NUDT3, C12orf43, ZIC2, ELOVL1, USP12, SMCR8, C12orf57, STRADA, POFUT2, SIN3A, ZNF141, CLDN23, ZNF554, PEDS1, SUPT5H, CERS5, EIF2A, QSOX2, ZDHHC23, KCTD1, NDUFB2, THEM6, ETFRF1,
CHTOP, COX17, CACNA1H, PARK7, DAND5, GLOD4, MTCL2, CFAP45, SNX15, SPHK1, POU2F1, ATP2C2, SEPTIN8, TRABD, SPTBN5, CCRL2, UQCR11, RAP2C, TMEM203, ARIH1, CHCHD3, ERFL, MLKL, CAPRIN2, NEK2,
ZSWIM5, SMURF1, RFX4, NUDT4, LAPTM4A, THAP3, RCOR1, WDR74, KARS1, FKRP, IL13RA1, TACSTD2, EVA1C, RAD23A, VWA8, ACER3, PORCN, TRDMT1, LIMCH1, MACIR, PDCD4, HAND1, NCBP2, MT1E, CCL22,
DRC5, RASAL3, NCKAP5L, GPN2, RAP2B, ELFN2, TSN, SACK1B, P2RX5, NBEAL2, KCNK1, OS9, DYNLL2, NCOA2, PTX3, KCNS2, VIPAS39, ERICH1, PRADC1, ARRDC2, SPNS1, RANGAP1, DCAF11, PLA2G15, BST2,
BAMBI, PXMP2, ZNHIT2, REEP4, ANO2, POLA1, POLG, FLII, ZNF117, ABHD18, CALN1, FBLN5, MAPK14, TADA1, MAPK11, MORC3, OXT, PGCKA1, LRRC8C, STYXL1, HELZ2, HDAC3, YWHAE, TMEM200B, MYEOV,
PDZD7, RFTN1, FLOT1, ERF, FOXN3, IPO7, MSC, ULK1, DHRS4, TLN2, MYO18B, TMEM120B, CTNNA1, SHC2, DENND4C, ADAMTS17, ACP3, INTS10, APPBP2, PIP4P2, TRAPPC1, VAMP8, FAM218A, MFAP1, CEP192,
SEC24A, RPL15, RANBP1, ERGIC3, CCNI2, ZNF232, PSORS1C1, NOB1, C21orf58, EVC2, EPHA6, P2RY8, HLA-DOA, ZNF77, RIF1, ODAD1, PRDM16, NMD3, NKD2, ADAT3, PLIN4, RBM5, TNKS2, SLC14A1, NEUROG3,
HIRA, HNRNPUL2-BSCL2, KANSL1, TSPAN2, UROC1, HCN2, CHN2, TMC8, ETV2, PTK2, UBXN11, C6orf132, SQSTM1, RXYLT1, FUZ, SLC2A2, RNF31, H2BC5, FAM219B, CIRBP, EMC10, TNS4, PECR, TMEM267, KPNA3,
PM20D2, NASP, GINS2, C12orf76, ZW10, ACTMAP, PGGHG, OTUD5, KIFC3, ARMC1, GPX2, TIGD4, GOLPH3, SIDT1, UBE2V1, TEX264, SSPOP, RSPH3, KIF13A, BTBD9, INTS11, TSTD1, HSF5, JMJD7, SLC16A2,
DCTPP1, ATL1, RTL8A, FAM171B, MAGI2, UBAC1, DNAJB13, ZBTB10, DCXR, SMG8, CNOT12, PPP6R2, DAGLA, DCAF8, CCDC191, MRPL44, STAM, USP46, UBN2, SUMO2, TP73, ZNF324B, SH3BGRL, PASK, YPEL4,
CHAMP1, TP53TG5, TRMT112, OSGEP, TEAD1, DNAJB12, SLC34A1, RPS6KA5, APOC2, RBM41, WIPF2, INPP1, OLFML2B, H2AC25, RNF14, TTLL13, SIGLEC1, ZNF276, CC2D1A, ZMAT5, EXOC3, SORCS2, PSMB6, BRD2, MZT2A,
CDC50A, H1-2, TFCP2L1, SLC39A14, WNK3, LRRC40, SOX12, CFAP97D1, VTI1A, NEFL, POPDC3, GRAMD2A, TSSK3, PRIM1, BRD3, TGOLN2, PHACTR2, GPCPD1, ATN1, SKAP1, CEP295, ANLN, UST, LGI4, UPP1,
CDIP1, TIPRL, WFS1, POU2F2, SCRN1, SLC9A8, TUBG2, PLXNC1, CHRNA7, TMEM41B, EMCN, ZNF555, ST3GAL3, DDI2, PPT2, NBPF1, SRRM2, C12orf56, DENND2D, CNTNAP2, WNK4, WTAP, GADD45B, NAA80, DENND6B,
FKTN, IRAK4, SDSL, BUB1, TNRC6B, BRICD5, CAVIN1, TBX21, ZMYM6, MFAP4, MGAT3, PDPK1, RBM10, FRMD5, ALG5, WDR90, VSTM2A, RABGGTB, POLR1F, EXOSC10, CEP170, RFC2, ARL11, ZNF180, COA3,
RBBP8NL, EIF2S2, ZC3H3, DHDDS, SLC25A22, SYP, HSF2BP, MEF2A, MISP3, ORC4, ERH, RTN4RL1, LRRC47, ATP1B4, BAIAP2L1, ARK2N, FAM76A, C18orf21, ANKRD63, FANCD2, B3GALT6, RSRP1, UNC80, PACRG, PHF7,
PSIP1, ZNF462, PCTP, RBM4B, CEP70, AKAP9, SMAD3, SLFN13, PLD4, CD274, FBF1, LTBR, DEPDC1, MICOS10-NBL1, SATL1, POC1A, SLCO2A1, PRR5, TFAP4, LMAN1, ABTB3, FGFR1, KCNH8, GNAZ, DHX35,
LYSMD1, RMDN2, C5AR1, NF1, RIPOR2, GID8, ASMTL, BBS1, ANO4, AGAP2, GON7, UBA6, AOX1, RELL1, NPEPPS, TMEM130, EMSY, EIF3F, RAB11FIP1, ITGAX, KICS2, AMN1, THUMPD1, FXYD3, SLC26A2,
SLC9A1, FHIP1B, METAP2, TMED7, SPRY1, DLX1, S100A4, ANAPC13, SRSF6, HDAC2, FGF9, SENP5, KHDRBS3, ZNF184, BCL3, CREB1, CDK5RAP3, PFN2, CALCOCO1, BLTP2, COQ10A, GNG3, DRC11L, PVALEF, LRRC75A,
RNF225, GNG8, MTFR2, C19orf85, AK8, GLS2, FAM174B, LSS, ODR4, TNFSF15, RNF175, HIC1, PARP8, BICDL1, PITX1, ATG10, STK33, WDR91, SAAL1, ERLIN2, KNL1, CWC25, TMEM18, NUDT17, MBOAT7,
ABHD1, PUM3, PELI3, MYO6, MAOB, CUTA, MEX3C, MMS19, UACA, TRMT1, AFF4, USP11, HSD11B1L, CASP3, KLHDC7B, PLA1A, TIAM1, ASIC2, ZNF485, SIGLECL1, CLDN10, PKP4, TST, S100A8, PRAP1,
TMEM52, SMIM15, CHIT1, PRR5-ARHGAP8, KCNJ10, EEFSEC, TMEM53, ANKRD53, GRK1, ARID1B, MAD2L1, ATP6V0B, ALKBH7, SGSM2, MESP1, STX2, EFHD1, SIX2, INAFM2, ZNF683, GRPEL1, SIRT6, ACTL10, HNRNPM, UQCC4,
IRAG1, DPP9, MRPS16, MCMBP, TPRX1, PRR15, DCTN5, RFESD, ASXL1, NCDN, CAMTA2, CBX8, ZNF582, RAD51B, METTL3, CNDP2, THUMPD3, COPS2, SAT1, CSNK2B, EIF1, WWOX, DTX3L, SUGT1, NPM2,
SEMA4A, POLR3K, CENPS, LZTS2, BTG2, ANKRD65, FASTKD4, SAXO2, MYO1F, SMIM20, MGRN1, DPP4, LAMP3, RPL24, TMEM82, ADD2, ZNF182, GTF3C4, GAB1, FAM89B, VAMP1, CCDC187, UBA5, NOP56, THAP7,
PRELID1, BEST3, LRRC8D, TICAM2, FADS3, MSH5, CCDC127, AADAT, SLIT2, CCDC14, COPS8, AGT, ERICH6B, MANBA, MRPS28, BCOR, OAZ1, RBM24, HGS, H2BC3, ECSCR, KIRREL1, BCL2, RHOD, MDGA1,
CAPZA1, IL17RE, RBPJ, AXIN2, CRIPAK, LRGUK, RPH3AL, KCTD21, MCIDAS, ZNF121, PAXIP1, SCAI, TAX1BP3, KCNK6, TMEM217, KLHL42, NOC4L, HMGN1, ACER2, GREB1L, AKTIP, JUNB, SPOCD1, TGFBR2, C7orf25,
TTC13, MFSD6, TRNAU1AP, THAP2, ASH2L, PYCR2, ODC1, LGALS3, PRPF31, ZNF7, GADD45GIP1, B4GAT1, BRME1, TRIM69, CDC6, HERC1, GRN, ALS2, SIM2, ERP44, ANXA1, GATAD1, SPIRE1, ORC6, COQ9,
IGLV8-61, SIL1, ME2, PSMB5, TMEM256-PLSCR3, RAC3, XPNPEP1, VGLL4, ERMP1, COMMD5, NODAL, CD164, EGLN3, RPS19BP1, MLXIPL, EXO5, ZBTB16, SHROOM4, CBFA2T3, SDF2, SIRT3, GPR39, MED25, TASL, ADD1,
TMUB1, SPATS2, CALY, CARD14, SLC22A4, ARID4B, ANAPC5, TMEM108, ZNF746, UVSSA, HSPE1, YTHDF3, CFAP298-TCP10L, VRK1, SLC29A4, RIMS4, POLR1G, HS2ST1, ZNF627, HRH2, PDE1B, PLK2, ALDH1L2, COPS7A, SEMA3C,
KRT8, RLIG1, SF3B1, ZNF433, HEXA, ATP6V1H, SRR, MAS1, GNG7, ELK3, REV1, MAPRE2, CEBPZOS, ME1, RRAD, TBC1D4, ZNF709, LDLRAP1, NOA1, TNFSF14, CLDN7, UQCC5, OPLAH, LARP4B, TAMM41,
DIP2A, STAT4, HLA-B, DIPK1B, PRELID2, LY6E, SCRN2, GLDC, IFT81, ERICH5, ZMAT1, C1QL1, LTAP1, SORT1, NELFB, UBR5, MFN2, NOP9, ZBTB8A, PDE6B, LILRB3, TPP2, PBXIP1, USP32, VAV3,
NUDT8, CBLN1, CFAP92, RASSF6, HS3ST5, MOCS3, PTPN12, RGS5, TTC16, GYPC, LANCL2, DDX11, NXPE3, TMEM126A, SEMA3G, HMOX1, B3GAT3, MTG2, CAPZA2, FGF18, COXFA4L2, FBXO28, MYOZ3, ZNF711, ZYG11B,
NFE2, XTBD1, LMF1, EIF5, ARPIN-AP3S2, DNAJA4, NOM1, TIPE1, DAGLB, GLB1, HIGD2A, TOR1AIP2, MFSD8, METTL18, ERBIN, RBMS1, ZSWIM3, ATP2A2, HOXC10, NDUFA10, ARFGAP1, FAM117B, RNGTT, RRN3, ESF1,
SLCO1B3, ZNF615, ZWILCH, CYREN, KATNA1, USPL1, WRNIP1, SGCB, TNNI3K, DCPH1, SETD6, GAMT, KBTBD8, PPOX, GSDMA, MED16, TMEM212, SLC52A1, NHLRC3, PTDSS1, SF3A3, TAF5, VPS54, USP39, PPIG,
ABCA3, ZHX1, MKKS, SERINC5, CKB, EEF2, PRMT6, KITLG, LRRC37A, CFAP46, ABCD4, SGMS2, CCL15, MDFI, MRPS25, NAPG, MYB, XIRP1, FLNA, RHOT2, ATF2, ZNF669, SLC33A2, TAF7, HOXD1,
FKBP7, LIN7C, B9D2, LY9, NUP188, PRDX1, ABHD12B, GRIN2C, NENF, FAM199X, ZNF318, MDH2, TINF2, EEF1AKMT1, COQ10B, PDCD11, LRP8, NADK2, PLPPR2, NOLC1, RPL34, HNRNPR, DYNLT2, EBF1, ZNF644,
KLK6, PSMC5, GCHFR, ADAM9, ADI1, KLF2, HNRNPK, NUAK1, RAD54L, NEU3, DPM1, PARP16, ATP5MC2, NCEH1, ARHGAP30, CCDC124, PLSCR1, NANOS3, MSH3, NCSTN, CD44, FUBP3, CCDC137, GJA3, LAP3,
STK11IP, TMEM39B, ACO1, ZFP69B, ELOVL2, ZNF248, RBM26, PRKAR2A, DOC2B, ARFRP1, LYPD5, NRROS, PPP1CA, FBXL17, ZFP36L2, HSPA1B, AVPI1, PRRT1, KRABD2, PLCG2, PCSK1, PDXDC1, METTL22, SETD1A, CUL1,
TMEM87B, R3HDM1, TTBK2, EPHA8, ADCY5, TRIP12, BRF2, RALBP1, LGALS9C, ZC3H18, ZMYND19, AUNIP, KRTAP10-8, FRS3, AGO3, TRAJ22, VPS53, HEATR5A, SLC17A5, SLC1A2, TMEM256, CLTC, EYA3, ABCA7, BATF2,
HMGB3, ATP5F1C, SHMT1, LRRC3, AMIGO3, FMNL3, NDUFB7, SLC43A3, H2AC4, MAP1LC3B, OTOP1, WDR17, PGBD4, TMEM37, RAPGEF3, MECR, ZNF79, CLHC1, GPRIN3, LIG1, ASNS, PER1, CCNE2, PTPRE, C5orf63,
MGLL, ZNF490, RAB35, HINT3, MRO, TUBB3, ABCA9, RAB3B, EAF1, GPR137C, PTPRB, TTLL7, B3GALT5, C2orf15, ZNF511-PRAP1, MRPL38, CERCAM, SUN1, CASKIN2, UGGT2, FGF1, LSM14A, ALDH1A2, SERGEF, HCLS1,
ANKRD36, SLC25A46, EIF4EBP2, SLC35H1, TRAJ46, EDARADD, QSER1, RASGEF1C, HPSE, CCDC60, RADIL, MEFV, CCT6A, TAFA4, ZPR1, LRRCC1, SIMC1, RAB40C, ENTPD6, TWF1, LYVE1, SYCE3, NCKAP1, DCAF7, ZNF487,
PLPP1, CPSF6, ZNF763, RDH14, PPID, ARNT2, TRIM56, GMFB, KRCC1, IFIH1, C11orf24, ZC3H6, KCNQ5, ANXA2R, PPP2R1A, GPI, CHKA, ZNF616, HADHB, DNAJA1, TOMM40L, HDAC1, PHYHIPL, ISG15, LPCAT3,
TRPC3, CIAO2A, SLC17A7, SDHAF3, DRC2, BCORL1, NEURL1, PSD2, CFAP410, TMX2, GOLGA5, CDK3, RREB1, SLC25A4, WNK1, GIPR, LSM5, MRPL49, OSGIN2, GUCY1A2, MN1, ACP5, ZBTB2, HSPA1A, IREB2,
TACR1, TMEM106A, TUBGCP2, FRAS1, CD276, CMTM2, CAP2, OSBPL6, CNOT2, KIAA1958, SPIN4, HINT2, HRK, CAPN2, FANCG, COA8, FAM161A, INVS, CSPP1, PKD1L2, EMC4, MED30, MRGPRG, FANK1, NOL7,
STXBP6, PTRH2, SHOX2, CAND2, TYMP, PNMA8C, CHCHD7, ITGAV, ITPRIPL2, BTF3, GABBR1, SENP3, GABPB1, WNT3A, MS4A15, SNRNP35, E2F3, CCDC22, NUDT18, IL1RAP, ZNF704, PLGRKT, RPL23, RAD1, LPAR1,
ATAD5, SBK3, HADH, SCUBE2, INTS1, H2AX, GDF11, SARNP, TRIM7, ADAMTS3, CKAP4, AP3M1, FYN, PSMC4, TRMT6, ANO1, DTD2, STOX1, LY96, CCSER2, PARP2, MYL10, FPR1, OSMR, ALKBH8,
BTNL3, HAUS3, TMEM39A, ASPHD2, NDUFS5, KCNQ2, RGMB, KRT17, EMP1, NUDT19, MYO1D, TKT, KCNH4, RNF126, AP3B1, DNAH14, KIAA1191, ACTR2, MIA2, TTC23, SNU13, THRA, FAHD2A, ASRGL1, CDK2AP2,
ACVR1C, ZBTB7A, BCL10, MALL, PPP1CC, CD300A, TXNDC16, TM6SF1, GATM, IDH1, PPP1R15B, RHPN2, ZNF200, CEMIP2, IMMT, LBR, EAPP, HIKESHI, RPS6KL1, ELOF1, RO60, EIF3E, UBB, CXCL1, GRAMD2B,
USP18, TBC1D25, ZNF449, TLR10, RAD9B, TMEM123, BEND4, PPP1R16A, GAL3ST1, ZNF844, LIG4, SUPT6H, BCDIN3D, SSX2IP, ABHD2, KLRG1, NSFL1C, QDPR, CCL3, TXLNG, MOB2, TNIK, TMPPE, ANKRD20A3P, KLF4,
ATP5F1A, NAAA, TMEM134, LRRC20, SFTPC, ING1, LRFN2, NFIL3, MIEN1, CYSTM1, EHMT1, SLX9, EFNB3, KCNJ11, KCNIP3, AJUBA, RAP1GAP2, SCMH1, PTGES2, CMTM8, MMGT1, PUS7, GLS, GRIN1, CDC73,
GPATCH3, NT5C3A, GRM6, PAIP2, RPTOR, IMPA2, GALNT16, TAFA5, CDHR2, JAGN1, CISD2, FIG4, BCS1L, SPATA1, ING4, IGLV6-57, DOCK10, SMDT1, CDC123, GNG5, GON4L, PDP2, CCDC149, STARD5, FAM169A,
MFNG, PTGES3L, LHFPL5, C11orf71, SRGN, SNX20, RAB3GAP1, PATJ, CABIN1, RAB43, LTBP1, THEM4, RPP40, NEBL, DDX20, RNASEK-C17orf49, RTL6, ALG6, ABTB1, SSBP4, RAB28, FIMP1, YRDC, PCYOX1L, SYNGR4,
PUM1, MC5R, AVPR2, BCL11B, ANK2, C19orf81, SHTN1, MRPL22, MYLK3, DOCK6, IGHJ5, CAPN15, C4orf36, TFB1M, TRAJ6, SINHCAF, FECH, VPS13B, SLC49A4, FAM184A, RAB11FIP2, ZKSCAN4, NKD1, OAZ2, ERG28,
C1QTNF1, NDUFC2, CREBZF, CCL25, EIF4B, NID2, LYN, ABRACL, S100A6, PYROXD2, OLFM2, NEU1, RBM18, ZNF510, BSND, AGK, MTLN, NEIL1, NUP42, MYADM, ASS1, TMEM221, SHH, FAM177A1, AVPR1B,
SPOCK2, MAN2A2, BAIAP2, TCP1, FYRD1, PIGZ, AKAP12, TMEM51, RAD17, CDKN2A, ADRA1D, ATP5ME, MAP4, CXCR1, B4GALT4, LRRC1, CYCS, TBX1, TEF, SLC37A2, MARF1, FFAR4, DNAJB4, TGDS, PSMA7,
MYBBP1A, SEC14L5, VPS4B, NXNL2, DNAAF6, ZKSCAN8, FAM131B, SKOR1, LZTS1, CFAP43, STRIP1, DPP7, SHROOM1, NTRK1, ZBTB46, CEP135, CCDC97, SLC35F5, TGFA, CACNA1F, PDRG1, SPRED1, CCDC166, RTN2, ZNF587B,
IL17D, SLC35G6, MARCO, IK, ACTL6B, ETFDH, RABGEF1, HMGB1, NKAPD1, CTDSPL2, CDK16, ATG2B, ADGRE5, CDYL2, CSF3R, FASTK, LMBR1, PIGS, RGS14, PKD1, ANKS6, KDM3B, CDS2, PRPF18, FOXF2,
TRIM38, HCFC1R1, ANXA2, NUP85, PLEKHN1, MROH1, MEI1, NUDT9, OLFML3, CTBS, PNPLA3, F2R, GLG1, PRR15L, GZMM, SCLY, COTL1, CXXC4, MCM8, CERS3, LONP1, PIGBOS1, UEVLD, LAD1, NRAS,
SAP25, LSM6, EIPR1, CD4, IDNK, MTPAP, ULK4, EEF2K, OPN4, RAPGEF4, PRRT2, R3HCC1L, GABARAPL1, YAF2, MST1, RILPL1, CHPT1, ATP6V1G1, HK2, HARS1, CNNM1, ZFAND6, TTYH1, CNOT9, GNAL,
NFX1, ARLN, GPR21, DGKQ, SLFN5, JOSD1, MON2, MTMR14, RAB12, TNFRSF1B, VAX1, TEAD4, RFX5, RNF151, TUT7, DDX60L, GPR137, KIF18A, ZNF460, MRGBP, RSRC2, POLR2J, FOLR3, NEGR1, TLE6,
POLRMT, LSG1, UBE2E3, TBCD, BPHL, ZNF891, TPX2, PAPOLA, LRIG1, SNAPIN, RUNX1, EIF2AK3, GCC1, FBXW11, ATRIP, MRPL1, GGACT, DNAAF10, HTR1A, VDAC2, EXD2, SGMS1, MX1, ABCG1, PLEKHG1,
CARD8, GREB1, LHB, SMIM1, CD207, ITGB2, NPHP3, CCDC174, PDCD7, FIBCD1, RTEL1-TNFRSF6B, MRPS21, TYK2, CYP39A1, HSF2, PI4K2B, TSHZ1, DCUN1D4, PTPN18, IL17RD, CYP4F3, CDON, PRRC2A, CSTF2T, MOSPD2,
NRXN2, PPP1R7, IARS1, ZNF83, HPGD, HNRNPC, HSPA4, SLC22A13, SLC10A7, SFRP2, C22orf15, PTEN, USP30, PDE5A, PRR16, EEF1A2, DCAKD, PIGC, GIT1, MADD, ZSCAN23, BRAP, ADCK1, PHC1, PPM1L
